# endocytosis involved in viral entry into host cell

Organism: Sus scrofa
Source: Gene Ontology annotations
Aspect: biological process
Evidence codes: IBA biological aspect of ancestor; IEA electronic annotation

Any endocytosis that is involved in the uptake of a virus into a host cell.

Genes annotated directly (2):
- TPCN1 (two pore segment channel 1): involved in, IEA
- TPCN2 (two pore segment channel 2): involved in, IBA; IEA

Further genes annotated to more specific terms (5):
- CAV2 (caveolin 2)
- CTSL (cathepsin L)
- EPS15 (epidermal growth factor receptor pathway substrate 15)
- PIKFYVE (phosphoinositide kinase, FYVE-type zinc finger containing)
- SIGLEC1 (sialic acid binding Ig like lectin 1)

Identifier: GO:0075509
Synonyms: viral penetration via endocytosis followed by endosome disruption; virus endocytosis by host
Parent terms: is a symbiont entry into host cell
Child terms with annotated genes: receptor-mediated endocytosis of virus by host cell (6)
